Set: Unannotated genes
Species: Mus musculus
Database: GenAge model organisms

Genes (4):
- Bax (BCL2-associated X protein): manipulation: lifespan increase
- Mir29a (microRNA 29a): manipulation: lifespan 
- Cebpb (CCAAT/enhancer binding protein beta): manipulation: lifespan increase
- Cebpa (CCAAT/enhancer binding protein alpha): manipulation: lifespan increase
